pancreatic carcinoma
Danio rerio, Alliance of Genome Resources disease annotations

A pancreas cancer that derives from epithelial cells located in the exocrine pancreas.

Identifier: DOID:4905
Synonyms: carcinoma of pancreas; exocrine pancreas carcinoma; pancreatic acinar carcinoma
Parent terms: is a malignant exocrine pancreas neoplasm; is a carcinoma
Child terms with annotated genes: pancreatic ductal carcinoma (145); pancreatic adenocarcinoma (80); pancreatic solid pseudopapillary carcinoma (1)
Evidence codes: IEA electronic annotation; TAS traceable author statement

Associated genes (8):
- mycb (MYC proto-oncogene, bHLH transcription factor b): implicated via orthology, IEA based on MYC (Hsa), Myc (Mmu)
- dact2 (dishevelled binding antagonist of beta catenin 2): implicated, TAS (yu31) PMID:31983425
- kdr (kinase insert domain receptor (a type III receptor tyrosine kinase)): implicated via orthology, IEA based on KDR (Hsa)
- cdkn1a (cyclin dependent kinase inhibitor 1A): marker via orthology, IEA based on CDKN1A (Hsa)
- cdkn2 (cyclin dependent kinase inhibitor 2): implicated via orthology, IEA based on CDKN2A (Hsa)
- myca (MYC proto-oncogene, bHLH transcription factor a): implicated via orthology, IEA based on MYC (Hsa), Myc (Mmu)
- raf1b (Raf-1 proto-oncogene, serine/threonine kinase b): marker via orthology, IEA based on Raf1 (Rno)
- chd3 (chromodomain helicase DNA binding protein 3): marker via orthology, IEA based on Chd3 (Rno)

Further genes annotated to more specific terms (169):
cckbrb, cxcr4b, plat, ralba, pik3cg, egf, mmp2, cldn29, mmp9, cbx7a, tgfb3, apoc1, braf, akt3a, fscn1b, cdk4, cd59a, adam9b, fubp1, adgrb1a, vegfd, nme2b.1, cldn28, il4r.1, glipr2l,
rnf2, smad4a, jak1, krt8, adam9a, tgfbr1a, tp63, cldne, thbs1b, tmprss3b, ace, fscn1a, gstp1.1, rac1a, tymp, mapk8b, pld1a, map2k1, zgc:113828, cldn30, nfkb1, rxraa, pms1, ptprmb, anxa5a,
glipr2, ccne1, tgfb1a, adam8b, got1, nras, ptprma, raf1a, ralab, bmi1b, vegfc, akt3b, foxm1, pax6b, thbs1a, smo, eif5a2, tsc2, cd40, met, heatr1, cd59b, adgrb1b, tmprss3a, cfhl5,
ace2, dnmt1, ralbb, mapk1, gstp1.2, smad4b, tgfb2, anxa2b, gstt1b, cdk6, e2f1, cldnb, smad10b, mapk3, bmi1a, il4, zgc:158846, faslg, gstt1a, ralbp1, mdm2, muc5d, tp73, pax6a, anxa5b,
rxrab, smad2, ccne2, tgfbr2a, serpina1l, fgf2, calr3a, ccnd1, calr, mapk10, rac1b, l1camb, l1cama, hspa8, ralaa, ptprbl, hdac1, mgmt, cldnd, pparg, serpina1, smad10a, vhll, cldna, cldng,
cbx7b, src, dnmt3bb.2, hrasb, pld1b, kdm2bb, mapk9, smad7, cxcr4a, pik3r2, tgfbr2b, dnmt3bb.3, vhl, insb, ntrk3b, igf1ra, ins, agr2, cckbra, dnmt3ba, igf1rb, tgfb1b, men1, palld, ntrk3a,
dnmt3bb.1, hrasa, adam8a, akr7a3, ly97.2, mslnb, anxa2a, mcm7, mapk8a, tp53, krt5, cckar, tgfbr1b, kdm2ba, zgc:55558, mslna, ptprb, si:ch211-196f2.3, eif5a
